Organism: Homo sapiens
Source: Rat Genome Database disease ontology annotations
Evidence codes: IAGP association of genotype and phenotype

Genes annotated directly (1):
- HSPA9 (heat shock protein family A (Hsp70) member 9): IAGP from ClinVar; IAGP from OMIM; IAGP from ClinVar PMID:25741868

Disease: EVEN-PLUS SYNDROME
A syndrome characterized by prenatal-onset short stature, vertebral and epiphyseal changes, microtia, midface hypoplasia with flat nose and triangular nares, cardiac malformations, and other findings including anal atresia, hypodontia, and aplasia cutis. (OMIM)
Identifier: DOID:9006624
Synonyms: EPIPHYSEAL AND VERTEBRAL DYSPLASIA, MICROTIA, AND FLAT NOSE, PLUS ASSOCIATED MALFORMATIONS; EVPLS
Parent terms: is a bone development disease; is a syndrome; is a Congenital Microtia; is a Growth Disorders; is a Multiple Abnormalities; is a Craniofacial Abnormalities
